Pontine central gray
Mus musculus (genes given as human orthologs), Harmonizome dataset Allen Brain Atlas Adult Mouse Brain Tissue Gene Expression Profiles

Set type: tissue
Association: gene-tissue associations by differential expression of gene across tissues
Measurement: gene expression by in situ hybridization

High expression (389):
EOGT, WDR17, ADH1C, IFT70B, CD36, C1QB, RLN3, TCN2, DBH, TMED10, PRPF40B, RNF103, CLEC12B, IFT43, KIF26A, SPAG4, SYCP2, ATP13A2, KRT18, SLC6A2, ST6GALNAC2, MAST2, GNG5, GPR62, FAM227A,
PRPS2, CEPT1, SLC2A1, DNAH14, EPGN, MECOM, SLC24A5, SRSF9, DPP7, NPM3, NEDD1, ATAD3A, WIPI2, GLB1, TSPAN32, MTHFD2L, EGFLAM, LIMD1, EMX2, GLTPD2, SEMA3B, COBLL1, CYB561, SMARCA5, CBFB,
FNDC8, PARN, ISM1, WRAP53, TMEM61, FEM1B, EYA2, SMPDL3A, TTC12, DHX36, CRIP3, ODAM, CLDN1, USP19, TFF3, OVGP1, FOXA3, HOXC9, GTF2E1, TAFA5, KPNB1, PGM3, LRRC47, C4orf17, CRISP1,
CLCN7, NIPSNAP1, LRRC46, SPATA24, LIPT2, DGAT1, GLRA2, PM20D1, ADPRM, ABHD2, TMPRSS11A, SPAG6, MYBPH, USP22, RLIM, PHKB, SLC23A3, HSPA5, CAB39L, TFAM, ETFA, PBXIP1, STK39, APOE, ZNF142,
NELFB, PSMB6, SPTSSA, ACAD8, ACADL, VPS4B, MOB4, TONSL, NPC2, IRX4, RNF166, SAXO4, ABCB8, MCRIP1, TMEM72, RIC8A, BCAM, RP2, ZNF764, TMEM232, SGO1, TRPM3, GALNT2, CD82, OSGIN2,
MAP4K2, ZNF276, CHFR, DRC11, SPAG16, SPX, FABP1, SNX30, HYOU1, TRIM66, TMEM212, TPH2, IZUMO1, DHX9, TLN1, OIT3, AP3M1, DFFB, NUDT16L1, TMEM87B, MIA, IDH1, OCA2, ACAA2, MSX1,
RCN2, ECI1, JAG2, CORIN, DSG2, PTK6, PANX1, EFS, TRAPPC8, ZNF275, PJA1, SQLE, EMB, GRK2, CA14, GLB1L3, OSBPL1A, MGAT4B, ISCA2, SLC4A5, ARMC2, GM2A, ZNF397, ACSL1, DISP1,
ASB14, IGFBP2, DGKQ, FBXL19, WASHC5, NHLH2, ITGA8, RNF217, SMAD9, ATG3, VAMP4, USP39, MCCC1, TAB3, TC2N, CA12, CFAP100, TMEM192, TPPP2, SLC31A1, ATL3, SLC25A36, HNRNPA2B1, GPC5, FOXJ1,
DMRTA1, TJP3, NEK3, PARP4, STEAP1, DGUOK, SERPINF1, USP20, LY6G5B, POLR3K, RPS16, TMEM204, RAC3, PTGR2, CFAP43, SLC28A3, AQP1, PPP2R2D, MID1, SOD3, DNAJC12, SV2A, ASB1, ATP8B1, KDM2B,
GPX2, TGFBR2, LARP4, HSP90B1, NOM1, HSPH1, SNRPD3, TTC1, OSM, ETFB, CHID1, IRX3, ALKBH1, SSR4, ZBTB4, LAX1, SLC35G2, IFT81, LRRC43, OR51I2, HDAC10, QNG1, TRAP1, DNAJC25, ZEB1,
SUSD2, IFNLR1, SNAP47, BMP6, PDIA6, ANKRD24, KLHL38, P4HTM, PYGO1, HSPA9, NFKBIL1, MAP3K2, CA9, C14orf119, ODAD1, GABPA, SOSTDC1, UHMK1, PCM1, SPOCK2, ECRG4, SPATA18, C16orf90, RSPH3, RSPH14,
SPATC1L, ALDH5A1, DECR2, PKD2L1, C20orf96, CGREF1, DCAF11, TEKT1, GGNBP2, RERE, STARD4, TUFM, ING3, MRPL35, RNF14, TADA2B, FAM162A, VCAM1, GTF2A1L, MAPK15, PLPPR1, PCDHGA3, LAMB1, CYP2E1, ALPL,
SELENON, KLHL22, SNX32, CRELD1, STEAP4, SMIM23, PRKDC, WDR77, FIGN, CSGALNACT2, PHOX2A, TSPAN33, MGMT, NEURL2, ITPKB, CAPN15, NUCB1, GPR75, ATG2B, COX7B, LOC100129924, CD164, FNDC5, DSTYK, CHRNA7,
USP29, ZSCAN29, TINAG, BPIFB2, TRIM7, SNAP29, TTC16, MICALL2, MAVS, CFAP44, SHISA5, RGS5, PRKRA, OTOR, RPL15, DNAI4, INSIG1, FRY, EXOC4, DHX37, ALKBH5, GCNT3, RGS13, BBS5, NAE1,
COL11A2, MARK1, SLC6A1, PNMA8B, TMX2, PHB1, CTSV, NOXRED1, SRP72, MYO1E, AK7, S100A8, S1PR3, MROH9, ALS2, ABAT, LTBP3, DNAI3, PGRMC2, BOLA1, OVCH2, METTL15, SUPT16H, RPL26, H2BW2,
TRMT2B, ELAVL2, DVL1, PCDHB1, ACE, UBXN10, GOLGB1, SARAF, SBK3, SS18, RTP2, TM4SF1, LEMD3, DNAAF3

Low expression (242):
ICAM2, DERL2, EXTL3, CIAO3, ZPLD1, CCR5, OR1I1, TOR4A, SLC66A1, KIF2C, POU4F2, KNG1, CCDC154, EIF4EBP2, NETO2, MFAP2, RAD54B, SPMIP3, A1CF, MIMS2, SYNGR4, KLHL10, BCL2L11, OR52B2, PRSS23,
MRGPRX1, LHX6, CDC20, RAB27A, GPR155, HAUS7, UNG, AADAT, CDH1, ATF7IP2, ZCCHC24, MTX1, TOR1A, VRK2, CDK19, XRCC2, IL36B, CBX2, LRRC40, CDCA5, PFAS, LOC728637, NXNL1, NOC2L, GABRA5,
SUSD6, TTC8, EVPL, CDH19, C14orf39, FBXO47, TEX55, PAH, CEP290, GUCD1, YIPF7, GTF2E2, ERN1, CHST4, SLC12A4, REEP6, ZDHHC6, SYPL2, RNASEH2B, PPP1R9B, TDRD3, SYT5, SSTR4, ESRP1, POLR2H,
FANCD2, TOR1B, VPS37C, FIZ1, FMO2, SP6, IL17B, CCDC77, TNFRSF25, SAA2-SAA4, SMC4, OXGR1, BET1L, DCTPP1, CRYZ, TLR6, DKKL1, TMA16, CRABP2, RPS6KB1, ZPR1, PPP1R7, RHEBL1, OR51F2, SEC14L3,
COL7A1, PAN3, GIN1, LAP3, MCM5, OR8H1, CD302, MED25, ANKRD2, PACRGL, QRICH1, NUP58, G6PC2, SFXN2, UBE2W, RCSD1, NANP, LCMT2, EGFL6, CPT1C, APOBEC3B, GRHL1, SLC9A1, CGRRF1, SCAMP2,
BAMBI, CARD11, CWC15, APPBP2, NFYB, PARP9, SMC5, TGM4, UBA7, EPC2, POMK, MICAL1, EIF2AK3, YIPF4, SH2D4B, STXBP2, RASL10A, PTBP3, NUDT13, HERC6, TXNL4B, E2F8, ZNF638, NCAPH, FGL2,
HSD17B1, FAM110A, TMEM121B, PHF23, CHST9, TRMT10C, DOK3, PLA2G15, CNGA1, GLP2R, ADAM2, RLBP1, SDHAF2, TMOD4, ZFP41, PTPN6, CXCL13, ADAMTS13, PDK1, AQP7, PHKG1, ZDHHC4, OSMR, NOP16, RNPS1,
EMG1, SPATA2L, ATP10A, ROBO2, CLBA1, CLDN17, HORMAD2, ZSCAN20, SMC2, GPR84, RNF40, ITGAM, FAM131A, CIZ1, SACK1E, TRH, TIAM2, PRR5, ACOT12, HNF4A, HOXB4, TUT7, GET4, TIPIN, EPN2,
DNAJC5G, GRXCR1, SDS, CSN3, CWC25, IL17RD, PARP3, PLEK2, MSTN, TCEAL7, SPTY2D1, FBXO32, SLC25A41, KRT7, SLC23A1, RNF2, CCDC12, APOH, ZNF282, SLC30A8, CDK2, CSTF2T, ESRP2, VSX1, FNDC7,
SIRPB1, SCN3A, NHP2, P2RY12, HIGD1C, ABTB2, CXCL17, C6orf15, GPR20, PLA2G3, INO80, POLE2, SLC4A11, GPR34, ARHGDIA, PP2D1, BTBD3
